Kinase: GUCY2D (guanylate cyclase 2D, retinal)
Species: Homo sapiens
Database: KEA3, STRING library
Content: functional partners from STRING

Associated proteins (828):
POTEG KCNIP1 REN AVPR2 CETN2 TTLL10 TNS4 OPN1SW FAM218A USP32 RPGRIP1L SNX3 POTEM ZNF558 ARL8A POLR2J MYO7A PCYT1A GUCY2C STK32A ENPP3 FST PTPRZ1 TRIM61 MDN1
MAPK13 ACTL8 USH1G GIPC1 SEMA5A ZNF408 GNGT1 ARL15 PLXNA3 GUCY1A2 HPCAL4 STK32B ADCY8 MYL1 CLXN ARF4 PRKAG3 PDE3A POTEI NKRF OCM2 ITPA TESC LCA5 NRAS
POLR2E ARL3 ENDOG ACBD5 CHP1 GUCA1B CETN1 EFCAB7 AIF1L MAK PRKAR1B HIPK4 GPCPD1 RAP2A PLXNA4 NPR2 POLR3GL CPVL USH2A ARL4C RND1 CAMKK1 MAPK11 HESX1 HES7
DSTN UNC119 RS1 ADAM9 PRKAR1A ARL5A TMEM88 MAPK4 CDHR1 ACTR3 REM1 PPP3R1 POLR1D PDX1 GRK1 RRAD EEF2 CD44 PRKACB ARL17B CALML5 PIGK PRKAG1 NEK2 RHO
CALB1 CTSS HPCA MPP2 SEMA3B RHOT2 SIPA1L3 CIB1 PRKCB POLR2J3 SEMA4G ARL6 RASL10A SGK1 MYL2 GNA15 DLG2 AIPL1 PCDH15 PDC NME6 POLR3C POLR3G ARRB2 ENTPD8
IPMK POLR1H ALOXE3 GRK3 BBS2 POC1B PDE7A FAM161A MAST1 NUCLEOLIN SUGT1 YWHAB PTPN4 PLXNA1 CTSC PNPLA7 PTPN1 LRAT MAPK1 GNB5 GUCA2B CHM SGK2 STK32C ANKS1B
TNNC2 IRAG1 GNA13 CAP1 EFCAB11 P2RY4 CAP2 TRPM1 ARL16 RAB42 ACTRT1 KXD1 RPGRIP1 CEP290 NHLRC1 PLXNB2 TIPE2 CABP4 CALML6 RAX2 CTSA RIT2 YWHAG CACNA1F MAPK14
PRKACG RALB CNGB3 PDE3B PKHD1L1 CRX APC2 SFN ERAS SOD2 CFAP410 IFT88 XPO1 SBK1 RPS6KB2 POLR3B RCVRN PTPN9 SLC2A13 SLC25A18 POLR2A TMTC1 PDCD2 NXNL1 CA4
DNAJB12 EFCAB6 POLR2I MAPK3 EXOG ZXDA HSP90B1 NCAPH MOCS1 ABHD12 SLC24A1 MYL12A NCALD KCNQ1 OMP RGS11 MANF DBT EDNRA KRAS RGR PRPF31 ENTPD3 GRID2IP POLR3K
CNNM1 ACTRT3 GCDH POLR2C RALA PRKACA GRAMD2A FYN BEST1 SGK3 RBP3 POLR1E RHOU POTEC ACTA2 CDC16 SORD GEM EFCAB13 ANKS1A IP6K3 TTC8 PDE6A HARS2 CALB2
ARR3 MET YWHAZ GUCY2F SEMA3G CABP7 HAND2 MYO7B ARL11 SPATA7 ACTR3B TSPAN12 MMP8 ADAMTS14 LAMC3 AGTPBP1 POTEE ANO2 PPBP ACTR1B NME3 DNAJB6 BSN NF1 CCDC66
PNPLA6 LPAR1 NYX HMOX2 MST1R RAB39A RBMS2 MYL12B RTP1 RAC1 RHOD RHOT1 POTEH DET1 ANKRA2 CFL1 RLBP1 CCDC186 RHOF CDH23 ZNF513 ACAN GDPD4 MB GUF1
PDE1A CROCC RP1L1 ANKRD10 SPEN GPN2 AAK1 OTOF HACE1 POLR1C ENPP1 DRC8 STK38 GBA1 VMAC ZXDB ARF1 RASL11A CNGB1 NME1-NME2 MAPK6 DECR1 SSTR1 SAG INPP5E
POLR2G RAB11B RAB11A CLRN1 GNAI2 CERKL NOS1 OPN1LW EMD PCDH11X SEMA4B ACTB GCH1 VSNL1 S100B PKM SEMA3F SULT2B1 ARL9 PRCD PGC POLR2K KCNIP3 YWHAE PRKAR2A
REL MYL7 CAT PLXNB1 PSMA8 RHEBL1 RDH8 ADCY7 GNA12 HSPA13 ANKRD46 PDE6D STK38L SCN9A RASL12 RAP2B YWHAH LAMC1 CIB3 CNBD2 VWA8 SLC2A6 MAPK15 NPR1 RPTOR
MUC7 RND3 SCPEP1 TUB ACTG2 ACTR1A SLC9A3 DNAH2 FLVCR1 CALM2 ARL10 POTEB2 MTPN PITPNA CIB4 CTSZ MAPK12 MYL6B LRRC20 EFCAB9 ROM1 RTP2 BLTP1 ACE POTED
RABL2B NAA25 TRAP1 SST NKPD1 GUCA1A ADGRV1 NPHP1 PDE1C GDPD2 PDE4B RDH12 HTR2C PLIN2 SEMA3C F2 MRRF ACTR10 TNNC1 NPPB ALDH3A2 MYL6 ACTL10 PRDM13 PRKAG2
RAC3 AIF1 SLC2A10 RASL10B PRKX SEMA4A PDE4A BBS10 RFXANK PDE6H GNAT1 RHOBTB3 TRIM23 RABL2A GRIN1 DIRAS1 RASGRP2 PTPN23 TMEM71 WDTC1 ACTG1 HMCN1 GNAI3 SEMA6C GUCY1A1
POLR2B P2RY2 ARL14 GUCA2A PDE6C SLC2A8 NME1 ALOX12B MYL10 ARL17A GCG SCGN ZFP90 ADCY3 NME2 ACTL6B KNTC1 PRPF8 PDE7B OPN4 IMPDH1 CNGA3 PDE2A SEMA7A DGKA
RHOQ DDAH1 CNGA2 RRAS ATP1B2 KCNJ13 CALML3 HRAS APC MMP3 RIT1 CATSPER2 RHOBTB1 NUDT2 CAMKK2 ZSCAN18 HMOX1 RHOH RHOBTB2 SMAD9 CABP1 DZANK1 CDC42 PLXNB3 BBS4
RHOJ TMEM94 TOPORS CAMK1D CDK10 RDH5 RPE65 PYGM CFAP418 RPGR RAP1B GRK7 RND2 PDE1B PTGIR WHRN RERG RHOB ACE2 CAMK1 GSTA4 TULP1 DMAC2 OCM PLD2
RASD1 CABP2 MYL4 PDE11A ACTR8 SLC25A48 RHOC RGS9 POLR2D NPPA CHP2 POLR3E GUCY1B1 FSCN2 ARL5C CC2D2A TTLL5 NUB1 GNAQ POTEJ DUSP23 NME7 HSP90AA1 KCNMA1 CACNA2D4
RHOV GNB2 CALM3 GNB3 SET IRGQ GUCA1C ANKMY2 ADCY6 NCS1 SV2A TSKU ARF3 ADCY4 NPR3 PPP3CB GRK2 FBXO24 KCNAB3 NME4 RAX DIS3L2 NR2E3 RAB2B RASL11B
GNB4 RAB14 RGS9BP PDE5A XDH ACP1 SMTNL1 ERBB3 IMPG1 ADCY9 RAB12 MYLK HSP90AB1 ADCY10 ACTC1 GNA14 CALM1 ADCY1 PDE6G PRPF3 GNAZ ALMS1 REM2 CIB2 CALML4
ACTR2 NOS2 ACTR3C ARL5B MRAS RAB4B FBXL4 RHEB RACK1 EDN1 ABRACL ARHGEF17 RAP2C SEMA5B PRKG2 TMEM107 POLR3F CTSL ENTPD1 ALDH2 PITPNM3 PPP3CC KCNIP4 CTSH NPPC
SPATA21 RASD2 ABCA4 SEMA4C MGAM CNGA1 MAGI1 GPR33 PLD1 RHOA CTSV A1BG-AS1 MMP1 TM6SF1 GNAS AHI1 CETN3 KCNIP2 PKLR RD3 NXPH3 SEMA6A AK9 NPFFR1 FGF11
KCNV2 SEMA6D GNAI1 CTBP2 POLR3D PRKAR2B NOS3 WDR31 REEP1 INS HPCAL1 GNAT3 MMP10 ARL8B RIC1 FMN1 COL2A1 P4HB ACTRT2 IP6K2 RIMS1 RAB28 LRFN3 PRPH2 POLR3H
MYL5 CTSK ADCY5 PCARE SEMA3E CYCS MYL3 CPLANE2 PDE4C MYL9 CABP5 VASP NDUFA12 PRKG1 SIL1 POLR2L FCHSD2 PITPNM2 ALOX15B GNAT2 DIRAS2 PITPNM1 TIMP3 ASB4 IQCB1
DNAJC27 POLR1A TSLIG2 GLB1L2 NRL ARL4A POLR1B RAC2 GCA SNX9 IFT140 MAPK7 FYRD1 SEMA3D SLC66A2 CNNM4 CNGA4 PDE9A POLR2H NPHP4 GNB1 ARL4D RHBDD1 DIRAS3 PLXNA2
TCN2 GNA11 MMP13 ACTBL2 CA2 RERGL MMRN2 NXNL2 SRPX2 KCNU1 ACTL6A AIP GDE1 GDPD5 PDPR EYS RPS6KB1 RHOG PLXNC1 KIDINS220 CLN3 TTC9B GIPC2 PDE6B POTEF
ACTA1 SLC2A12 ACTL9 SNRNP200 GNAL ACTL7B NTNG1 SEMA3A MYO1E CRB1 POLR3A CTSB TULP2 MYO1F RRAS2 RAB4A MERTK DTHD1 RP1 MEX3B RAB39B GIPC3 RAP1A PPP3R2 S100A1
RHBDL3 PROM1 RAB2A PVALB GDF6 PDE10A GRM6 PLXND1 RP9 MAEA PDE4D ALB SEMA6B ARL13B DPY19L1 RBMS1 ZXDC EMC1 KMT5A HBB GDPD1 DRAM2 ELOVL4 IP6K1 ADCY2
ARL1 ALDH7A1 ARF5 CFL2 ZNF521 ACTL7A SEMA4F IMPG2 SEMA4D OTX2 PTPRG GDPD3 CHRNB1 ARF6 MYL11 NMNAT1 EFCAB3 SPDYA PPP3CA RAB25 YWHAQ GNAO1 POLR2F POLR1F ASPSCR1
CALN1 LONRF2 LIG4
